ONDANSETRON
Homo sapiens, Enrichr library DGIdb Drug Targets 2024

Set type: protein targets of a drug or compound
Resource: https://dgidb.org/

Genes (16):
- UGT1A5 (UDP glucuronosyltransferase family 1 member A5)
- UGT1A9 (UDP glucuronosyltransferase family 1 member A9)
- PPY (pancreatic polypeptide)
- CYP3A5 (cytochrome P450 family 3 subfamily A member 5)
- GSR (glutathione-disulfide reductase)
- UGT1A8 (UDP glucuronosyltransferase family 1 member A8)
- UGT1A1 (UDP glucuronosyltransferase family 1 member A1)
- UGT1A6 (UDP glucuronosyltransferase family 1 member A6)
- UGT1A4 (UDP glucuronosyltransferase family 1 member A4)
- UGT1A3 (UDP glucuronosyltransferase family 1 member A3)
- ABCB1 (ATP binding cassette subfamily B member 1)
- HTR2A (5-hydroxytryptamine receptor 2A)
- HTR3A (5-hydroxytryptamine receptor 3A)
- CYP3A4 (cytochrome P450 family 3 subfamily A member 4)
- UGT1A7 (UDP glucuronosyltransferase family 1 member A7)
- UGT1A10 (UDP glucuronosyltransferase family 1 member A10)
